microRNA set: exosomal secretion
Species: Homo sapiens
Database: miEAA, miRPathDB GO Biological process mature

microRNAs (1):
hsa-miR-5681a
